histone decrotonylase activity
Danio rerio, Gene Ontology annotations

Catalysis of the reaction: H2O + N6-(2E)-butenoyl-L-lysyl-[histone] = (2E)-2-butenoate + L-lysyl-[histone].

Identifier: GO:0160009
Parent terms: is a histone modifying activity; is a protein decrotonylase activity
Aspect: molecular function
Evidence codes: ISS sequence or structural similarity

Genes annotated directly (2):
- hdac3 (histone deacetylase 3): enables, ISS
- hdac8 (histone deacetylase 8): enables, ISS
